Organism: Homo sapiens
Source: Harmonizome dataset DISEASES Curated Gene-Disease Association Evidence Scores
Set type: disease
Association: gene-disease associations by integrating evidence from manual literature curation
Measurement: association by literature curation

Genes (8):
- FUS (FUS DNA/RNA binding protein)
- FLI1 (Fli-1 proto-oncogene, ETS transcription factor)
- EWSR1 (EWS RNA binding protein 1)
- TBXT (T-box transcription factor T)
- ERG (ETS transcription factor ERG)
- FEV (FEV transcription factor, ETS family member)
- ETV4 (ETS variant transcription factor 4)
- ETV1 (ETS variant transcription factor 1)

Set: connective tissue cancer
A musculoskeletal system cancer that is located_in connective tissue. (Human Disease Ontology, DOID_201)
